negative regulation of DNA duplex unwinding (GO:1905463)
Homo sapiens, miEAA, GO Annotations indirect mature

microRNAs (60):
hsa-miR-520d-5p, hsa-miR-548j-3p, hsa-miR-561-3p, hsa-miR-5692a, hsa-miR-4758-5p, hsa-miR-548l, hsa-miR-200b-5p, hsa-miR-4524b-3p, hsa-miR-218-5p, hsa-miR-548ae-3p, hsa-miR-6794-3p, hsa-miR-708-3p, hsa-miR-203a-3p, hsa-miR-193b-3p, hsa-miR-664a-3p, hsa-miR-7159-5p, hsa-miR-548am-3p, hsa-miR-195-3p, hsa-miR-4773, hsa-miR-5582-3p, hsa-miR-4658, hsa-miR-548ah-3p, hsa-miR-7-1-3p, hsa-miR-7-5p, hsa-miR-452-3p,
hsa-miR-375-3p, hsa-miR-548aj-3p, hsa-miR-548aq-3p, hsa-miR-101-3p, hsa-miR-8055, hsa-miR-708-5p, hsa-miR-6790-5p, hsa-let-7e-5p, hsa-miR-505-3p, hsa-miR-5186, hsa-miR-5589-3p, hsa-miR-548x-3p, hsa-miR-552-3p, hsa-miR-3065-5p, hsa-miR-574-5p, hsa-miR-5688, hsa-miR-3668, hsa-miR-600, hsa-miR-4495, hsa-miR-495-3p, hsa-miR-570-3p, hsa-miR-548n, hsa-miR-5089-3p, hsa-miR-329-5p, hsa-miR-200a-5p,
hsa-miR-524-5p, hsa-miR-16-2-3p, hsa-miR-5700, hsa-miR-1226-3p, hsa-miR-21-5p, hsa-miR-3659, hsa-miR-8081, hsa-miR-1238-5p, hsa-miR-7-2-3p, hsa-miR-186-5p
